Organism: Xenopus tropicalis
Source: Alliance of Genome Resources disease annotations
Evidence codes: IEA electronic annotation

Associated genes (3):
- LOC100494743 (intercellular adhesion molecule 5): implicated via orthology, IEA based on Icam1 (Rno)
- LOC100494903 (intercellular adhesion molecule 5): implicated via orthology, IEA based on Icam1 (Rno)
- LOC108644500 (intercellular adhesion molecule 3): implicated via orthology, IEA based on Icam1 (Rno)

Disease: mesenteric vascular occlusion
Obstruction of the flow in the SPLANCHNIC CIRCULATION by ATHEROSCLEROSIS; EMBOLISM; THROMBOSIS; STENOSIS; TRAUMA; and compression or intrinsic pressure from adjacent tumors. Rare causes are drugs, intestinal parasites, and vascular immunoinflammatory diseases such as PERIARTERITIS NODOSA and THROMBOANGIITIS OBLITERANS. (From Juergens et al., Peripheral Vascular Diseases, 5th ed, pp295-6)
Identifier: DOID:13252
Synonyms: mesenteric vascular occlusions
Parent terms: is a peripheral vascular disease; is a intestinal disease; is a Peritoneal Diseases; is a Arterial Occlusive Diseases
